# Tobacco Dependence

Organism: Homo sapiens
Source: Enrichr library DisGeNET
Set type: genes associated with a disease
Resource: https://www.disgenet.org

Genes (29):
CHRNB4, OPRM1, COMT, IL6, CHRNA6, RPTOR, LYSMD3, CYP2B6, CHRNA7, NCS1, CXCL8, CHRNA5, LCP1, PPIG, TH, AHR, CHRNB3, TAS2R16, CYP2A6, TAS2R38, CHRNA1, PLEKHG1, CYP2E1, BDNF, CHRNA3,
MIR218-2, CHRNA4, DRD2, TLR4
